Kinase: EIF2AK4 (eukaryotic translation initiation factor 2 alpha kinase 4)
Species: Homo sapiens
Database: KEA3, STRING library
Content: functional partners from STRING

Associated proteins (1139):
A1BG-AS1, AANAT, AAR2, AARS1, AARS2, AASDH, AASDHPPT, AASS, ABCB10, ABCB8, ABCB9, ABCE1, ABCF1, ABCF2, ABCF3, ABRAXAS2, ACACA, ACACB, ACAP2, ACE2, ACLY, ACOT11, ACOT12, ACP1, ACSF2,
ACSF3, ACTA1, ACTA2, ACTB, ACTC1, ACTG1, ACTG2, ACVRL1, ADCK2, ADI1, ADK, ADPGK, AFG1L, AFG3L2, AGXT, AHR, AIFM3, AIMP1, AIMP2, AKT1, AKT1S1, ALB, ALDH18A1, AMBRA1, AMN1,
ANG, ANKRD45, ANXA5, AP2A1, AP2A2, APAF1, APOC4, APP, APRT, ARG1, ASMTL, ASNS, ASNSD1, ASPG, ASS1, ATF3, ATF4, ATF5, ATF6, ATF6B, ATG10, ATG12, ATG13, ATG14, ATG16L1,
ATG3, ATG5, ATG7, ATIC, ATP5F1B, ATR, ATXN2, AZIN1, BACE1, BAG2, BCAT1, BCAT2, BCKDK, BCL2L1, BCL2L11, BCS1L, BECN1, BIN1, BMPR2, BOLA2, BOLA2B, BRF1, BRIX1, BTBD19, BTBD6,
BTBD9, BUB1B, BZW1, BZW2, C18orf32, C1QB, C4A, C4B, CAD, CALR, CAMK4, CANX, CAPRIN1, CARNS1, CARS1, CARS2, CASP3, CASP8, CAT, CAV1, CBLN2, CCND1, CCNDBP1, CD19, CD274,
CD28, CD80, CD86, CDA, CDC23, CDC37, CDC37L1, CDK11A, CDK11B, CDK8, CDKN1A, CEBPA, CEBPB, CELF1, CERS2, CERS4, CERS5, CERS6, CHAC1, CLPP, CLUH, COASY, COPS3, COQ3, CPEB1,
CPS1, CREB1, CREB3L1, CREB3L2, CREB3L3, CROT, CRPPA, CRYL1, CSDC2, CSF2, CSNK1D, CSNK1E, CTH, CTLA4, CTNNA1, CTNNA2, CTNNA3, CTNNAL1, CTPS1, CTPS2, CTTNBP2, CTU1, CXCL8, CYB5D1, CYCS,
CYP1A1, CYP2B6, DAAM1, DAAM2, DAB2IP, DALRD3, DARS1, DARS2, DAW1, DCAKD, DCP1A, DCP2, DCTPP1, DDIT3, DDIT4, DDX10, DDX18, DDX31, DDX3X, DDX55, DDX6, DDX60, DDX60L, DECR1, DEF8,
DENR, DEPTOR, DHFR, DHFR2, DHX29, DHX36, DHX58, DHX9, DICER1, DIMT1, DIP2A, DIP2B, DIP2C, DIRC3, DIS3, DIS3L, DIS3L2, DKC1, DLD, DNAJB1, DNAJB9, DNAJC10, DNAJC17, DNAJC24, DNAJC3,
DOCK4, DPAGT1, DRG1, DROSHA, DTD1, DUT, DYRK3, E2F1, E2F2, E2F3, E2F4, E2F5, E2F6, E2F7, E2F8, EARS2, EDC3, EDC4, EDEM1, EDF1, EEF1A1, EEF1A2, EEF1E1, EEF1G, EEF2,
EEF2K, EEFSEC, EFL1, EFNA5, EFTUD2, EIF1, EIF1AX, EIF1B, EIF2A, EIF2AK1, EIF2AK2, EIF2AK3, EIF2B1, EIF2B2, EIF2B3, EIF2B4, EIF2B5, EIF2D, EIF2S1, EIF2S2, EIF2S3, EIF3A, EIF3B, EIF3C, EIF3CL,
EIF3D, EIF3E, EIF3F, EIF3G, EIF3H, EIF3I, EIF3J, EIF3M, EIF4A1, EIF4A2, EIF4A3, EIF4B, EIF4E, EIF4E1B, EIF4EBP1, EIF4EBP2, EIF4EBP3, EIF4ENIF1, EIF4G1, EIF4G2, EIF4G3, EIF4H, EIF5, EIF5A, EIF5A2,
EIF5AL1, EIF5B, EIF6, ELAC1, ELAC2, ELAVL1, ELF2, EML1, EP300, EPHX2, EPRS1, ERN1, ERN2, ERO1A, ERO1B, ETS2, EXOC7, FAAH, FAAH2, FAM153B, FARS2, FARSA, FARSB, FASN, FBH1,
FBXL12, FBXL13, FBXL14, FBXL15, FBXL16, FBXL17, FBXL19, FBXL22, FBXL3, FBXL4, FBXL6, FBXL7, FBXL9P, FBXO39, FDXACB1, FGF21, FHDC1, FKBP1A, FLCN, FMN1, FMN2, FMNL1, FMR1, FOXO3, FOXP3,
FTSJ1, FUS, FXR1, G3BP1, G3BP2, GABARAP, GABARAPL1, GABARAPL2, GADD45A, GAPDH, GAPDHS, GARS1, GART, GATB, GCDH, GCG, GCH1, GCK, GCN1, GFM1, GFM2, GFPT1, GLS, GLS2, GLUD1,
GLUL, GMPR, GMPR2, GMPS, GOLGB1, GPD1, GPD1L, GPD2, GPI, GPR35, GPT, GPT2, GRID2IP, GSPT1, GSPT2, GSTM2, GTPBP10, GTPBP2, GTPBP6, GUF1, HAL, HAMP, HARS1, HARS2, HBS1L,
HDAC1, HDAC6, HDC, HDDC3, HELZ2, HERPUD1, HGD, HHAT, HIBCH, HIF1A, HIPK3, HK1, HMBS, HMGCL, HMGCLL1, HMOX1, HNRNPA1, HNRNPD, HPGDS, HRAS, HSCB, HSF1, HSF2, HSP90AA1, HSP90AB1,
HSP90B1, HSPA12A, HSPA12B, HSPA13, HSPA14, HSPA1A, HSPA1B, HSPA1L, HSPA2, HSPA4, HSPA4L, HSPA5, HSPA6, HSPA8, HSPA9, HSPBP1, HSPE1, HSPH1, HTT, HUNK, HYOU1, IARS1, IARS2, IBTK, IDH3A,
IDH3B, IDH3G, IDO1, IDO2, IFIH1, IFNAR1, IGBP1, IGF1, IL10, IL17A, IL2, IL4, IL6, ILF3, ILK, IMP3, IMPA1, IMPA2, IMPACT, IMPDH1, IMPDH2, INF2, INS, IP6K1, IP6K2,
IP6K3, IPMK, IPO4, IPO5, IPO7, IPO8, IRF3, IRF7, IRS1, ISCU, ISYNA1, ITGAM, ITGAX, ITPKA, ITPKB, ITPKC, JARID2, JUN, JUNB, JUND, KARS1, KCNA5, KCNK3, KDELR1, KDM2A,
KDM2B, KDM5A, KDM5B, KDM5C, KDM6A, KDM6B, KEAP1, KLHDC4, KMO, LAP3, LARS1, LARS2, LDHA, LDHAL6A, LDHAL6B, LDHB, LDHC, LEP, LILRB4, LONP1, LRRC47, LRRC57, LSM1, LSM4, LTV1,
MAF1, MALSU1, MANF, MAP1A, MAP1LC3B, MAP3K14, MAP3K19, MAP3K2, MAP3K3, MAPK1, MAPK11, MAPK12, MAPK13, MAPK14, MAPK3, MAPK7, MAPK8, MARS1, MARS2, MAT1A, MAT2A, MATR3, MBTPS1, MBTPS2, MCAT,
MDH1, MDH1B, MDH2, MDM4, MELK, METTL15, METTL21C, MGST3, MINDY1, MINDY2, MKNK1, MLST8, MLXIPL, MPPED2, MPST, MRE11, MRI1, MRM1, MRM3, MRPL1, MRPL12, MRPL13, MRPL15, MRPL16, MRPL17,
MRPL2, MRPL20, MRPL21, MRPL22, MRPL27, MRPL3, MRPL32, MRPL33, MRPL39, MRPL4, MRPL44, MRPL45, MRPL58, MRPS10, MRPS11, MRPS15, MRPS16, MRPS2, MRPS5, MRPS6, MRPS7, MRPS9, MRRF, MRTO4, MSRA,
MT-CO2, MTFMT, MTG2, MTHFD2, MTHFD2L, MTIF2, MTIF3, MTOR, MTR, MTRF1, MTRF1L, MTRFR, MYC, MYD88, MYH1, MYH10, MYH11, MYH3, MYH4, MYH6, MYH7, MYH7B, MYH8, MYH9, MZF1,
NAMPT, NANS, NAPEPLD, NAPRT, NARF, NARS1, NARS2, NBR1, NDUFAB1, NDUFAF1, NDUFB11, NEIL3, NFE2L2, NFKBIA, NFKBIB, NFS1, NFU1, NGDN, NIM1K, NKTR, NLRP12, NME8, NOB1, NOM1, NOP56,
NOP58, NPEPL1, NPSR1, NSFL1C, NSUN2, NTHL1, NUTF2, OAT, ODC1, OGDH, OGT, OLA1, OSGEP, OSGEPL1, OTC, P4HB, PABPC1, PAICS, PAIP1, PALM2AKAP2, PARK7, PARS2, PASK, PBK, PBLD,
PCBP1, PCBP2, PCK2, PCMT1, PCMTD1, PCMTD2, PCNA, PDCD11, PDCD4, PDCD5, PDF, PDIA3, PDIA4, PDPK1, PEPD, PFKM, PGK1, PGK2, PHB1, PHB2, PHGDH, PI4KA, PI4KB, PIK3C2A, PIK3C2B,
PIK3C2G, PIK3C3, PIK3CA, PIK3CB, PIK3CD, PIK3CG, PIK3R4, PIM1, PIM2, PIM3, PINK1, PIP4K2A, PIP5K1B, PISD, PJA2, PKLR, PKM, PLPBP, PMAIP1, PMM1, PMM2, PNMA8B, POLG2, POLH, POLI,
POLK, POLR1A, POLR1B, POLR1C, POLR2A, POLR2B, POLR2C, POLR3A, POLR3B, POTEE, POTEF, POTEI, POTEJ, PPA1, PPID, PPIG, PPP1CA, PPP1CB, PPP1CC, PPP1R11, PPP1R15A, PPP1R15B, PPP1R7, PPP2R5A, PPP3CA,
PPP3CB, PPP3CC, PPP4C, PPP5C, PPP6C, PPP6R1, PPP6R2, PPP6R3, PRDX2, PRF1, PRKAA1, PRKAA2, PRKDC, PRKRA, PRPF19, PRPF31, PRPF4, PRPF6, PRPF8, PRSS57, PSAT1, PSEN1, PSMC1, PSMD6, PTEN,
PTGES3, PTGES3L, PTPA, PTRH1, PTS, PUM3, PUS1, PUS3, PUSL1, PYCR1, QRSL1, QTRT1, QTRT2, RACK1, RAN, RANBP6, RARS1, RARS2, RASA1, RASAL2, RASAL3, RB1, RB1CC1, RBKS, RBL1,
RBL2, RBM25, REEP2, REPS1, REV1, REXO2, RFK, RHBDL3, RHEB, RHO, RIC1, RICTOR, RIDA, RIGI, RIOK1, RIOK2, RNASEL, RNF187, RPAP1, RPIA, RPL10, RPL10L, RPL11, RPL13A, RPL17,
RPL23, RPL23A, RPL27A, RPL29, RPL3, RPL35, RPL36, RPL36A, RPL36AL, RPL39, RPL39L, RPL3L, RPL4, RPL7, RPL7A, RPL7L1, RPL8, RPL9, RPLP0, RPLP1, RPLP2, RPS13, RPS14, RPS15, RPS15A,
RPS16, RPS18, RPS19, RPS2, RPS20, RPS3, RPS4X, RPS5, RPS6, RPS6KB1, RPS6KB2, RPS8, RPS9, RPSA, RPSA2, RPTOR, RPUSD2, RRAGA, RRAGB, RRAGC, RRAGD, RSAD1, RTCB, RWDD1, RWDD4,
SARS1, SARS2, SART1, SBK2, SCD, SCGB1D4, SCLY, SCYL2, SDHC, SDSL, SEC61A1, SEC61A2, SEPHS1, SEPHS2, SERF2, SESN2, SF3B5, SGK1, SGK2, SGK3, SH2D1B, SH2D3A, SH2D3C, SH3GLB1, SH3PXD2A,
SH3PXD2B, SHMT1, SHMT2, SIL1, SIRT1, SIRT2, SIRT3, SIRT4, SIRT5, SIRT6, SIRT7, SKIC2, SLC11A1, SLC11A2, SLC1A1, SLC1A2, SLC1A4, SLC1A5, SLC1A6, SLC1A7, SLC20A1, SLC20A2, SLC25A1, SLC25A26, SLC2A1,
SLC2A10, SLC2A12, SLC2A13, SLC2A6, SLC2A8, SLC36A1, SLC38A1, SLC38A2, SLC38A9, SLC3A2, SLC43A1, SLC6A19, SLC7A1, SLC7A11, SLC7A5, SLC7A6, SLC8A2, SLC9C2, SMAD4, SMAD9, SMC5, SMG1, SMG5, SMKR1, SOCS3,
SOD1, SOD2, SPG7, SPO11, SQOR, SQSTM1, SREBF1, SREBF2, SRP54, SRRM1, SRSF4, SRSF5, SRSF6, SRXN1, STARD9, STAT1, STAT3, STAU1, STIP1, STK11, STK40, STRADA, STUM, SUCLG1, SUPT5H,
SYNGAP1, TAF4, TAF4B, TALDO1, TAP1, TAP2, TARBP1, TARS1, TARS2, TARS3, TAS1R1, TAS1R3, TBC1D7, TBCE, TBK1, TBL2, TBX4, TCF4, TCOF1, TDO2, TFAM, TFB1M, TFB2M, TFEB, TGFBRAP1,
THG1L, THNSL1, THNSL2, THUMPD1, TIA1, TIAL1, TIMM17A, TIMM17B, TIMM44, TKT, TLR1, TLR10, TLR2, TLR3, TLR4, TLR5, TLR6, TLR7, TLR8, TLR9, TMBIM6, TMEM116, TNF, TNFRSF10B, TNFRSF17,
TNFSF13B, TNRC6A, TOP2A, TOP2B, TOP3A, TOP3B, TP53, TP53RK, TPH1, TPI1, TPK1, TRAF2, TRAP1, TRIB1, TRIB2, TRIB3, TRIM69, TRIT1, TRMT6, TRMT61A, TRMT61B, TRMU, TRNT1, TRRAP, TRUB1,
TRUB2, TSC1, TSC2, TSEN2, TSEN34, TSFM, TSR1, TSSK1B, TSSK2, TSSK3, TSSK4, TSSK6, TST, TTBK1, TTBK2, TTC4, TTF2, TTK, TUBB, TUFM, TXN, TXNRD1, TYMS, UAP1, UBE2E2,
UBE2E3, UBE2T, UBIAD1, UBL3, UBR1, UBXN7, UCP1, UEVLD, UGDH, ULK1, ULK2, UMPS, UNC119, UNK, UPF1, UQCC2, UQCRFS1, URM1, UROD, USP10, UTP14A, UTP14C, VARS1, VARS2, VCL,
VCP, VEGFA, VPS29, VPS39, VRK1, VRK2, VRK3, WARS1, WARS2, WDFY3, WDFY4, WDR31, WDR36, WDR54, WDTC1, WEE1, WEE2, WFS1, WIPI1, WRNIP1, XBP1, XIAP, XPOT, XRN1, YARS1,
YARS2, YBEY, YBX1, YME1L1, YRDC, YTHDC2, ZC3H15, ZC3H3, ZFP36, ZFYVE1, ZFYVE19, ZMYND10, ZNRF2, ZSCAN1
